GO term: positive regulation of cellular response to hepatocyte growth factor stimulus
Species: Homo sapiens
Database: Gene Ontology annotations
Description: Any process that activates or increases the frequency, rate or extent of cellular response to hepatocyte growth factor stimulus.
Identifier: GO:2001114
Synonyms: positive regulation of cellular response to HGF stimulus
Parent terms: is a positive regulation of response to stimulus; is a regulation of cellular response to hepatocyte growth factor stimulus
Regulates: positively regulates cellular response to hepatocyte growth factor stimulus
Aspect: biological process
Evidence codes: IMP mutant phenotype

Genes annotated directly (1):
- CNKSR3 (CNKSR family member 3): involved in, IMP (positively regulates wound healing, spreading of cells) PMID:22085542
